Organism: Homo sapiens
Source: Enrichr library ENCODE TF ChIP-seq 2015
Set type: target genes near binding peaks of a transcription factor in ChIP experiments
Resource: http://genome.ucsc.edu/ENCODE/downloads.html

Genes (2000):
BUD23, MED7, KLHL17, GFM2, USO1, FKBPL, NUDC, HLA-E, SLC9A3-OT1, CACYBP, PMAIP1, ZNF426, RPS29, L3MBTL2, HNRNPUL1, OGFOD1, CEP85, CMTM3, RAB6A, RPSA2, TMEM14A, ZSCAN12, EI24, POLR2J3, FAM124B,
CAPRIN1, CDCA4, TOMM20, RBP5, TM7SF2, CRBN, PLK4, TAPT1-AS1, RPS4X, ACSL3, SIRT4, ACTL6A, KCTD9, RPSA, CATSPERG, PRPF6, IFT38, KIF20B, MIR3652, PPCDC, ODF2, DDX59, TATDN1, AFG2B, IFI30,
FBXL12, PIM2, C2orf69, MRPL12, ORC5, EML4, RNU4ATAC, RGS2, PTGR3, SMIM11, WT1-AS, TNFRSF21, MRM3, NHLRC3, TTC4, LOC100128098, EFCAB12, DYM, FAM162A, NOL10, EIF3G, RBM22, RNF7, SETDB1, COPB1,
UIMC1, EID1, DIMT1, PCED1A, UTP15, KDELR1, H4C8, SNRPF, ATP6V1G1, CD59, GPALPP1, FLCN, AP5S1, LOC100130581, MSANTD3, CFAP119, PGBD4, LOC283050, SYT10, CELF1, MIR4519, CXorf38, RPL23A, LOC100505783, METTL23,
SNX9, REL, LRRC59, PIK3R3, PRDX3, PDCD2L, TAF4B, ORMDL3, PACC1, PRPF8, CUEDC2, PER3, CTSC, MCCC1, UBL5, TMEM116, PIF1, AMN1, CDK2, RAB36, RIOK1, FBL, NDUFB9, DDX24, SCRN2,
TOR3A, REEP6, NUP62CL, OLA1, CCT5, CPSF6, KXD1, COCH, ZNF800, TFR2, MAFG-AS1, CC2D2B, MUL1, CNP, SNRNP48, CCDC22, RSRC2, MRPL49, GLCE, OFD1, EDF1, ZC3H11A, TADA1, CTNNA1, ZNF681,
BLTP3B, MINDY3, GFOD3P, TSEN15, LOC652276, GTF2H2C, UBXN8, FAF2, USP5, RBM19, MTFMT, TMC4, GINS4, VPS37A, MCM8, DYNC1LI1, CNKSR3, ZNF92, C8orf76, LOC254100, CUL3, ASTE1, MEX3C, GFER, SREBF1,
FAU, RANBP6, WSB1, STK35, PDLIM5, IL17RA, IP6K2, LOC202781, PYGO2, LSG1, TMEM100, ACSF3, SYAP1, XPO5, TCEANC, TRIQK, TVP23B, MPV17, TMX1, RNF216P1, ZNF614, AMACR, NOAZFP, TSLIG3C, LOC100287015,
CFAP20DC, SDHC, TMEM59, IMPACT, RER1, GALNT4, EEF1A1, MBTPS1, LOC401980, ZNF445, TOMM22, MED30, HES6, XPC, SCAMP4, MRPL17, ZDHHC4, ZNF143, RTL8C, ZNF257, NFE2L3, NIT2, TIMM17A, LARS1, ELP4,
PDE12, URB2, GOT1, BCCIP, GSS, FAM229B, EBP, COX11, ZNHIT3, PEX19, XRCC3, CAPZA2, OSER1, ANTXR2, VTRNA1-1, MIR3615, SLC9B1, GNAI2, PRDX4, PDCD4, WASHC2A, GUSBP1, DHRS1, PVT1, SDAD1,
PRIM2, RPL39, FAM13A, CNOT7, TTPAL, AGGF1, CCDC15, CD81, NAE1, CCDC121, KIFAP3, TIMP1, VPS9D1, CCDC117, RPS27, IQCC, CDK4, TXNDC2, ASPSCR1, UVSSA, B4GALT7, SLC25A40, PRMT5, SZRD1, CDC50A,
ZSCAN32, STX18, EXOSC4, HDIP1, ITPR2, MON2, TNFSF9, LOC344967, ABCA17P, H1-10, BBS4, MCUR1, IDH2, GTF2H2C_2, ATP6V1F, MAD1L1, PLBD1, SLC20A2, COX14, GSPT1, SPHK2, PSAT1, ZNF781, SLC30A6, DEF6,
ZMAT3, IPO9, RPL35A, GPR19, PTCD1, BCAS2, PPAN-P2RY11, SLC38A10, NELFCD, ZNF551, HNRNPU, ACCS, OMA1, CA8, LMAN1, ANKZF1, EPB41L5, LUZP6, APOBEC3C, CCDC167, ZNHIT6, SPTLC1, MIR1281, AKIRIN2, SNX4,
LOC219731, WDR20, MAP1LC3B, ANXA6, POGLUT3, NT5C, PIGC, ATF7IP, PRPS1, H2BC8, NUP188, ALKBH1, CWC27, RPA1, ACTR5, ENTR1, BLOC1S6, ZNF564, PPA2, EXOSC3, ATP1A1, CNIH1, TUBB6, TWNK, SRSF9,
TRAPPC2L, STMP1, SLC7A5, SLC25A6, CD37, NIPA2, ZNF324B, ZNF726, ZNF43, MIF, DCAF5, NNT, FZD4, OSR2, LOC257396, DMAC1, TMEM39B, KLC1, RRAGA, KCNN3, MIR4453, TRAPPC12, PER1, NUP93, CD33,
MRPS21, ATN1, PTPN18, SAAL1, NADK2, PHF20L1, LOC100507266, METTL5, KIF5B, LOC100506866, BTN3A3, CCDC12, TBC1D15, TIA1, TBC1D31, SPRYD4, TACO1, ZNF696, ALG14, GLO1, RPUSD4, MMADHC, NPHP1, PAN2, ZC3HC1,
ABCB6, GCHFR, PROSER2, XRCC5, EMC1, SINHCAF, TRIP11, DSCC1, EMC6, NDUFB1, MAPKAP1, DDIT3, ARMC8, HNRNPA2B1, LRRFIP2, IDS, DCP1A, UBE3B, NUDCD3, LSM3, SH3BGRL2, RUSF1, KLHL2, DHX40, VSIR,
APPBP2, DCUN1D5, MINDY1, TYW1B, LSM4, PANK3, CBR4, LRCH3, ZC3H7B, LOC441601, TIMM29, VPS33A, FAM185A, GID4, C5orf63, DBNL, RLF, USP53, ABHD13, VPS4A, MAP2K5, EBPL, C6orf52, RANBP2, RNF4,
SMAD4, PIK3R1, POLR3GL, NOP56, TCP11L1, BAIAP2, ZNF451, PGAP3, MED17, FARP2, SUCLG1, FSD1L, TMEM161A, ATP13A2, LRRIQ3, RETREG3, NUDT6, OAZ1, ENO1-AS1, DOLK, SEPTIN7P2, LMNA, C18orf32, EEF2, MRPL21,
C1orf35, MAP4K5, GPS2, RALA, XIST, COPE, RAB7A, POC1B, DNAJC1, CREB1, FOSB, CSPP1, FBXO28, FSIP1, FAM199X, SLC35F6, C18ORF21, MCPH1, COMMD4, APOLD1, MFHAS1, PET100, C11orf65, SLC25A19, DCXR,
CNOT10, BTBD7, VTI1B, OXR1, GUF1, DEPDC7, ARL14EP, ASAH2B, CDH24, LOC729506, CFAP298, ATP5F1D, ZFP1, CTU2, ATG4B, ZNF700, RBM8A, MAGT1, ECD, ZNF649, H2BC7, TMEM223, KDM5A, NUDT16L2P, RPS10-NUDT3,
MTPN, SKA3, HIBADH, SPPL2A, GEMIN8, ZNF490, SUZ12, BRF2, CCT4, ARL8B, RRP7BP, LACTB, PEX6, PSMD7, ABHD14A-ACY1, LRRC8E, CDKN3, PRSS30P, ZNF624, LOC284751, LOC285456, PSMB6, ANKS3, MKRN1, YIPF4,
RBM39, UBE3D, RNF216, RABGAP1L, CHMP3, TRAM1, RCHY1, CPEB3, MRPL47, MXI1, SNRPD2, TOR1B, IKZF3, RBM28, NCOR1, WSCD2, FBXO34, TEX10, SPOPL, ACER2, PGS1, SKP1, TBK1, SYCE2, ZNF622,
SKA1, PEPD, FOXRED2, DYNC1I2, PEX14, EOLA1, MRPL27, TPP2, SMAP1, EAF1, RTCA, PPAN, HPS6, ZC3H14, THOC1, ERMP1, PPP1R8, RPP14, GGA1, MED21, PSMG4, NAGPA, CLCN7, P2RY1, PSMA5,
LETM2, THRAP3, DCPH1, CASP8, CTSD, RPS6, DCAF10, TRIP13, HNRNPA3, RAB14, RPP25L, NVL, JADE1, CSAG1, TULP3, NCBP2, HEATR1, EXOC2, IGHMBP2, NUDT1, GCLC, CENPE, R3HCC1L, KARS1, GGA2,
MYH9, DNTTIP2, SMS, TMEM273, ZNF91, KIAA1586, FAM241B, HDHD2, ZBTB6, CEP20, POLR2L, RNF41, TRIM14, YTHDC2, FAHD2A, NSUN5, OAT, NIPSNAP2, UCKL1, UBALD1, BRD9, TSPYL1, KIZ, ZNF367, SNU13,
GLB1, AP5B1, MRPL53, BTN2A3P, RNF141, PIGK, FIBP, ABHD14A, DNAJC13, RMC1, TRAFD1, EMC3, SH2B3, TTC14, GNPAT, UNC45A, FABP5P3, HSPB1, ZNF519, FAM32A, MYCBP, SMIM8, TRIB1, POLR3D, HNRNPH2,
GAA, LOC100134229, NDUFAF4, PTPN1, GGNBP2, SNTB2, HINT2, SLC27A2, GLRX3, HEATR3, ARHGEF39, ACOX3, RBM5, SMG9, RICTOR, DHX35, SRP68, GPR160, IRF1, ZNF844, JADE2, FER, LEO1, TASP1, MIR3917,
DNAAF1, MTO1, CLTB, FBF1, PTMS, MRPL39, RHOB, SLC2A8, ABCA11P, UQCRFS1, ALKBH6, ZNF695, MCRIP2, TIRAP, MTMR10, TIMM10B, DNAJC28, MAPKAPK5-AS1, NOP10, MTERF1, MCU, ABHD10, PFDN4, PNRC1, LANCL1,
SLC29A1, DELE1, CYB5D1, PPP1CB, LOC727710, MRFAP1L1, RNF169, RASA2, ZNF433, KIFBP, NSMCE3, CDC42SE1, NCAPG2, JAK1, CCT8, LOC100289561, LINC00520, ZNF25, EIF2B1, ATP6V1C1, RIDA, SCAND2P, GRWD1, PPIE, LOC150776,
ZNF37BP, CEP290, LOC100505676, SF3B2, LOC100132273, PVR, RPGR, PMM2, ZKSCAN5, MRPS14, AKR1A1, STX6, KRIT1, DCDC1, ZWINT, STYXL1, SPECC1, YTHDC1, TMEM230, TNPO2, CCDC148, RBM14-RBM4, TMBIM1, YLPM1, QPRT,
TRA2A, POC5, MYLIP, RNMT, TP53RK, CHURC1, CPSF7, POLA2, CYBC1, SERPINB9, TMEM38B, DNAJB6, ZCRB1, ZFAND5, CHCHD1, OGFOD3, TRAK2, CLNS1A, RPF2, NACC2, ZSCAN9, SRRM3, DCTN1, TOMM34, PON2,
B2M, KDM1B, FANCC, TEX30, CIAO2A, NUP85, PHKB, GATD1, PARPBP, TRIM38, ALDH1B1, RNASEL, GPX4, LOC100306951, LINC00200, LARS2, TMEM126A, ZNF283, ISG15, SNAP29, TIPARP, TPT1, CHTF8, PEX16, SLC8B1,
CHD2, MCL1, B4GALNT1, BLOC1S1, INTS1, SNRPG, RPS15, VPS13B, MRTO4, AGFG2, AKAP17A, OTUD4, GTF2H3, H2BC9, VIPAS39, RPS19, ELOVL3, CKLF-CMTM1, EMC2, MPZL1, SSX1, DSCR8, TBCE, STOM, RPAP2,
TRMT2A, FBXW9, JUN, EHD1, GCH1, BCL2L2-PABPN1, RPS7, RPL14, LOC100507246, CPD, PDE3B, N4BP2L2, PSMC1, RAB39A, DNAJC8, LOC100506046, PKD2L2, PLEKHF2, TRIP6, STOML1, TOR1AIP2, SFT2D3, INTS7, HAUS5, FSAF1,
RNF44, CACTIN, BRAP, UBA2, CTH, INTS10, LOC100288842, BDNF-AS, ZNF830, TMEM14C, KIF27, CCT6B, SSR2, POLR1H, NUDT18, PMPCB, SRGN, TYW3, H3-3B, CEBPA, IPO4, RPUSD2, AFF4, SH3BGR, LOC100507032,
FBXW5, FAM227B, CDC42, VTA1, ADPRS, RNASEK-C17orf49, SERINC1, NANP, SLC60A2, SUMO1, INTS6L, CYBRD1, LOC100130691, SOAT1, SMU1, SNAPIN, ZNF35, HTT-AS, MKRN2, UBA1, KEAP1, SGTA, SKP2, POMK, MRPL44,
PACRGL, NCBP3, SLC43A2, MAGEF1, GNB4, FGFR1OP2, ZNF765, MFAP1, ZNF273, ESRRA, E2F6, ARMC2, LOC100630923, NCKIPSD, ACAD8, RNF185, CEP135, NDUFB7, ZNF107, LINC00052, MELK, PPWD1, SEC31A, ZNRF2, LOC148709,
HSPA5, PPFIBP1, ANXA1, CRLF3, TEDC2, LOC285084, AKIRIN1, DHFR, FZD9, MZT1, YKT6, TCAIM, ZNF616, TUBGCP5, CERT1, DUSP11, CSGALNACT2, CSRNP2, LOC401588, SNRNP40, ERV3-1, GTPBP4, GTF3A, MEF2A, MIR150,
HHEX, PPP1R15B, WASHC2C, MANBAL, ITGA5, NAF1, ATP5MC3, SEC22B, METTL6, HSBP1, MAGEC2, ANP32B, RPL9, ETV3, ANKRD13C-DT, ABHD18, KDM5B, PSMA4, TFG, PDIA3, KRABD5, CENPV, PUM1, ANKRD54, POLR1F,
HSF2BP, ZCCHC9, ZNF484, MARCKSL1, DDX46, CCAR2, SMAD5, UBAC1, TRAPPC4, LINC01547, C6orf89, CLTA, TXNIP, RAB4A, MARS2, DCAF4, LRWD1, NSMCE4A, MARCHF7, PSMD2, RAD18, FAM221B, CCDC9, BSG, PRPS2,
TRAPPC5, HAGH, ZBTB17, DIAPH3, EIF3E, DLGAP1-AS1, UPF2, POLH, RNF207, BCAT2, RPL27, METTL25, SERINC5, DDX18, TIFA, CALU, TERF2, TPCN1, HM13, ITSN2, SKIL, COQ10B, STK17B, OAF, VPS37B,
MMAA, KATNA1, KDM4C, ZDHHC9, POLE2, ANAPC16, MANBA, ARMC1, BAMBI, MZT2B, SMG8, PRKCSH, PIGL, RAD21, NPM1, EMC10, CEP78, PURPL, LOC100131067, STK16, SLC39A9, SUGT1P1, UBE2D2, GTF2B, RCOR1,
TXNRD1, CEP19, TPRKB, HROB, CYB5R5, IRF2BPL, OSBPL6, TSFM, SAMHD1, ACAD10, AATF, MINK1, IER5L, BUB1B, SLC37A3, CARS2, ZNF784, MRPL43, WDR70, ST6GALNAC1, ZC3H10, NAA25, TRAF6, PBK, CLN6,
FPGT-TNNI3K, DYNC1H1, ARL2BP, RPS11, LTN1, OSBPL3, EIF3M, CHCHD2, FPGT, RCE1, ARHGAP11A, RND1, TAFAZZIN, ZSWIM7, LEPROTL1, MRPL45, PRORSD1P, NDUFAF1, BRMS1, TTC21A, RBM14, PNO1, CFAP97, PPHLN1, NBEAL2,
POU2F3, BLOC1S1-RDH5, ARPC5, GAS5, PRMT9, ATRN, TUSC3, SEMA7A, FLAD1, LAPTM4A, NQO1, ANGEL1, FTO, DVL2, GET1, MYB, UFL1, LOC100287765, CKAP2, VTRNA1-3, PAFAH1B2, PLSCR3, MTIF2, HEPH, HERPUD2,
HADHB, BRME1, CDC37L1, PCMTD2, YRDC, NR2C1, WFDC3, JMJD6, INTS13, SEC61G, RTN4IP1, AP2B1, DRC3, SLC1A4, KDELR2, DHCR7, OSTC, ADPRM, NMD3, CCDC61, KTN1-AS1, TMF1, CDCA2, RPL18A, SAR1B,
LONRF1, RBM12, WASHC5, FMC1, EXOSC9, WDR55, GIN1, ODR4, CASP2, PRELID2, EHHADH, MYL6B, KAT6B, LOC100507634, MIX23, GCDH, RP9P, ABCB7, IRAK4, DNTTIP1, RFC4, SNRNP27, SRF, FGF8, ZNF767P,
SMYD5, LOC100288846, IER3IP1, HDAC1, ANKRD26, EME2, VASN, DYNLRB1, XRCC1, GTF2E2, ZNF394, COMMD3-BMI1, TIMM9, MRPS27, POLR2C, SYNRG, UBXN7, PPARGC1B, ZNF562, ARRDC4, ABLIM3, LOC648691, ACVR2B, PFKFB4, TTC31,
ARF6, SAC3D1, TMEM25, HSD17B11, NKAP, MRPL52, LOC170425, ENY2, SPI1, SLC43A1, VPS13C, UTP11, COMMD2, ICAM5, RNF111, CCDC116, CLINT1, TRPS1, BRPF1, MYD88, DGCR6, RPL26L1, DUS4L, UQCC5, PRR19,
DNPH1, DHTKD1, ACOT7, EMG1, PHC3, NOM1, SERHL2, GNPTG, NAA38, TIMM17B, CYP39A1, CKLF, NGRN, ADH5, LOC728613, YBEY, XPA, TXN, SUPT6H, VAMP8, CR1L, ZNF530, NSMCE1, PSPH, AEN,
INTS8, MOGS, VPS28, WDR43, CXCL3, COTL1, SEC63, SPPL2B, PAPOLG, LOC152217, WRAP53, ALG5, H2AC6, ABHD11, DDX39A, RPL29, PCGF6, ATP6AP1, DNAJC11, HOXB4, C5orf15, RELL2, ATF7, JPX, TINF2,
FDX2, GINS1, ZFP36L1, NT5C2, PSMA6, NOPCHAP1, SNHG11, FOXO3, SGSM3, SIKE1, EIF3D, ANP32A, TMED3, TEC, RING1, DRG2, SUCLG2, PTBP1, SPIN2B, RAB8A, ATRIP, ORC6, FYCO1, IRAK1, DYNC2H1,
XRN2, THAP6, SACK1D, EXOC4, MGC72080, USP2, LOC100288069, CTNNB1, RUVBL1, RPL3, KIAA0825, TMEM41A, MIR3928, GEMIN4, C2CD5, CEP152, SPSB2, TRIM32, CUL4A, PLEKHM3, IDH3G, ZNF674, ATP5F1C, ZRANB2-AS1, SCML2,
LINC02716, FAM149B1, DBF4B, GMPPB, FAM219A, ZNF254, MTMR9, SAFB2, NR1H2, THEM6, LOC100506233, TBP, PRPF38B, TMEM107, RNF11, ZNF510, COA7, CHURC1-FNTB, LOC643339, ME2, GPR63, CIAO2B, NXF1, MAK, PPOX,
RUBCN, RIPK2, CD99L2, TET1, RAB5A, ALKBH3, PABIR3, UGDH, TAF1A, ACTR6, RBM45, ZCCHC8, H1-10-AS1, RADIL, AP1B1, PTDSS2, GNB1L, THUMPD1, LOC729852, DNAJA2, MRM2, ZNF429, UGGT2, INTS12, ZNF430,
MRS2, GABRE, TWF1, NEK9, TATDN3, NOP53, RBM17, LIG4, RPS9, PSMC6, SPRY4, ARRDC2, CYP4V2, TIGD3, PHETA1, ERICH6, CXCL2, NFYA, TOP3B, PPP1CC, RANBP9, SUSD1, TSEN2, RHNO1, PTGES,
MMP17, RRS1, KCNQ1OT1, RBAK, RNF166, PDE4A, MALSU1, TST, MIR3975, BTN2A2, TPRA1, CCDC127, KIF23, PDIA5, PHF21A, CDK5RAP3, C17orf75, IRAG1-AS1, ZNF611, NPHP3-AS1, DDX21, WBP11, AURKB, ENOX2, MRPS7,
VPS35L, GDE1, DTWD2, SSRP1, ZC4H2, SYMPK, LOC440288, DUSP5, NUCLEOLIN, PARS2, RPS20, ZNF594, ZC3H15, CITED4, TSC1, RNF10, CSNK1G3, SELENOT, DTD2, OTUD7B, SERTAD1, OPHN1, RPL37A, CDC42SE2, FOXL2,
NOL12, EPOR, MRPL45P2, MRPS30, B3GAT3, TAF1D, EMD, SLC25A46, HSD17B10, CD74, C10orf53, CHMP2B, RPS28, PANK4, CHD9, EXOC5, HUS1, PPP5C, GTF3C3, CDKAL1, SGO2, CHCHD3, DSE, CDC14A, PIGH,
CGRRF1, TSC22D4, BCL2L2, LIG3, SPTAN1, UBE2D1, SNX19, HP1BP3, MED4, SLC39A11, ZNF271P, KAT2B, JRK, MYBL2, ABRAXAS1, NECAP1, DYNC2LI1, NET1, CCDC51, RWDD2B, RASL11B, CROT, APEX2, MAGEH1, ORAI3,
CHCHD4, MRPS16, ZDHHC13, CKAP2L, ACBD5, CDC27, SLC4A2, NLN, MPP1, DPM3, AP3M1, INTS9, LSM7, FBXL13, TPK1, CCDC169, TNFRSF10A, NHP2, HDAC3, BAK1, PRPF18, B3GNT2, IFT80, ERRFI1, TRAPPC11,
RTN3, REL-DT, ASNSD1, ZNF576, VMA12, PRXL2B, VPS16, ARL5A, MAPRE1, GPAM, MOK, VPS37D, EIF3A, MCCC2, CDADC1, USP24, YME1L1, CALR3, RPS10, UBE2H, SESN1, SNRPE, TRNT1, LNX2, DEPDC1,
TTC38, MYO18B, ITCH, HMGA1, WDR31, CFAP184, ROR2, GORASP1, MED18, NSMCE2, NICN1, TBCB, CD46, JUP, ZNF398, DNAI7, CMPK1, TADA3, LMTK2, ACTR1A, IMPA1, RBAK-RBAKDN, PLEKHN1, HAUS3, ANKRD18DP,
HMG20A, DDX19A, CNOT4, XRRA1, POLR3E, STXBP3, PMPCA, SKIDA1, BRCA1, SNHG20, BOP1, PCCA, TCEAL8, MIR223, MNX1-AS1, FIBCD1, C6orf120, RCC1, FARSB, SHMT1, LOC100506844, PNKP, ATG4C, C7orf25, MRPS31,
MRPL50, CDK10, TOMM40, PUDP, PIAS2, LYPLA1, DBI, ATP5PD, IKZF4, UTP4, ATG13, VAMP4, SMARCD2, MRPL10, RPA2, HCFC1R1, H1-5, ITPR1, MTHFSD, DNASE1L1, VAMP1, SAMM50, BIN3, MIR17, IKBKB,
C21orf91, SYNJ2, HINFP, NPLOC4, CRLS1, MCRS1, SUMF2, DHDDS, SOCS3, RNASEK, SNHG3, NHERF1, POLD3, NDUFA10, TMEM147, PDRG1, RAB12, RAB23, APEX1, DSC2, SEPSECS, PRPSAP2, URGCP, SRP9, H2AC4,
BRD3, PYCR2, ATF1, WDR18, GPR180, MNAT1, TDP2, NECAP2, VPS72, TTF1, AQR, CPNE1, ICE2, DGCR6L, PSMC3IP, TK1, GTSE1, RNASET2, ACOT8, BCKDHB, SDC4, ZNF689, BNIP2, DYNC2I1, LOC145783,
KATNBL1, COMMD3, XYLB, SNX3, UBE2L6, TRMT10C, SPDYC, PIERCE1, BECN1, RFC1, LZTFL1, PAGE5, ENDOD1, TPP1, MECR, ZNF296, SWI5, RFC3, PKN3, SUPT5H, DHX15, CES2, SLC25A33, RTTN, LSM1,
EXD2, C16orf46, OVCA2, G6PD, ZNF714, MIR658, MED23, PYM1, PPID, SAPCD2, OTUD3, MTFR2, RWDD1, BRWD1, FBXL9P, EOLA2, DTYMK, RBM4, TALDO1, TFAP4, MANEA, HADHA, KDM1A, SLC25A53, ZNF354B,
RRP15, NDUFA6, GEMIN5, SLC35E3, PEX12, ATAD1, TBC1D14, ASCC3, NEIL3, ZNF593, YIPF5, CA13, NOTCH2NLA, HS3ST3A1, NICOL1, ZC3H13, DDHD2, GALNT5, APPL2, MSANTD2, GIT2, MRPL51, CCDC169-SOHLH2, TMX4, TRNP1,
APMAP, POLR1C, GPCPD1, FAM222B, PKLR, ATL3, PFDN5, EID2B, LIN52, TSPAN31, TOR1A, UBA6, SEC14L1, ANAPC13, ANKRD2, TRIT1, TYMSOS, DOCK8, SMIM15, CCND2, NIPSNAP3B, KBTBD6, TUFT1, MRGBP, C10orf88,
GOSR2, NRROS, NIP7, G2E3, LOC100506714, LOC100507250, KIF4A, MBIP, ARMC10, ERF, MRPL20, OPN3, SLC1A5, GP1BB, HSDL1, PIP4K2B, STAMBP, RFC5, RTF2, TENT5A, RSRP1, CCPG1, IFT122, PRP4K, PDHB,
ZNF276, HPS3, MAGEB2, RPL4, TIMMDC1, GTF2H1, PTGR2, ERBB3, GAK, MICU1, CASC2, TMEM79, DNAJC3, MPHOSPH8, LRRC71, SRRT, USE1, ANKRD46, TEDC1, UBE2A, RNU12, DOP1A, HUWE1, BLOC1S4, PTGER3,
WDR25, KLHL7, LOC388796, LOC100289341, QTRT1, PIGY, AASDH, MMUT, KRR1, SPINDOC, NUAK2, IRS2, ZC3H12A, QARS, BCS1L, MBNL2, CAMLG, CNBP, FANCB, ZNF37A, VPS25, LOC402160, EAPP, PTPDC1, EYA3,
KLHL24, NUSAP1, SNHG32, USB1, ZNF788P, NFYB, HACE1, MAPT, GDI2, PAGR1, MIR1538, ERICH1, GMPS, MAP2K3, LRRC27, ARPC1A, ULBP2, CKB, MAGEA12, SSBP1, ZRSR2, BEX4, FNDC3A, PSMB4, CCAR1,
ZMYM5, PSTPIP2, ZNF586, RELT, ABT1, CYB5R4, TUT1, SOD1, ICAM1, SRP19, CREM, ECH1, KPNA6, CCDC137, MIR1908, FBXW2, MRPL58, EEF1AKMT2, HMOX2, NT5DC3, TRIP4, PPP3CC, DNAJC24, SETD6, NAGA,
STARD10, RAI14, UBXN4, BCL2L1, REEP4, ADAT3, ZNF638, INO80D, CNDP2, EIF6, POC1B-GALNT4, YOD1, UHRF2, MRPL35, NDUFB10, ADSL, KDM6A, IARS1, NSA2, CC2D1A, EEF1G, MTERF2, UBOX5, PMVK, CHMP4C,
TMEM185B, LOC100505761, RDH11, HNRNPA1L2, RPUSD3, GRPEL2, DGAT1, SMYD3, PLPBP, C1RL, BCKDHA, ZNF266, TCOF1, LDHA, LEMD3, PSAP, PAIP2, ETFDH, CFAP410, NFKBIA, H4C1, ARHGEF18, CENPQ, IDH3B, KRT8,
POLE4, STK38, MFN2, PSMD12, C1orf159, CBS, DDIT4, ENGASE, UMPS, NDUFV2, ZNF14, SHB, DIPK2A, OGT, C14orf39, RNGTT, HIGD2B, ZNF397, DLST, FRAT1, TOMM5, TMEM97, TMSB4X, CDR2, AQP11

Gene list: GTF2F1 K562 hg19
